innate antiviral response (M150)
Homo sapiens, Blood transcription modules (Li and others, 2014)

Genes (12):
- TAP1 (transporter 1, ATP binding cassette subfamily B member)
- EIF2AK2 (eukaryotic translation initiation factor 2 alpha kinase 2)
- IRF7 (interferon regulatory factor 7)
- RXRA (retinoid X receptor alpha)
- PLSCR1 (phospholipid scramblase 1)
- RSAD2 (radical S-adenosyl methionine domain containing 2)
- IFIT1 (interferon induced protein with tetratricopeptide repeats 1)
- APOBEC3A (apolipoprotein B mRNA editing enzyme catalytic subunit 3A)
- SP100 (SP100 nuclear body protein)
- OAS3 (2'-5'-oligoadenylate synthetase 3)
- OASL (2'-5'-oligoadenylate synthetase like)
- OAS1 (2'-5'-oligoadenylate synthetase 1)
